Organism: Drosophila melanogaster
Source: Gene Ontology annotations
Aspect: molecular function
Evidence codes: IBA biological aspect of ancestor; IDA direct assay; IEA electronic annotation

Genes annotated directly (1):
- Itpr (Inositol 1,4,5,-trisphosphate receptor): enables, IDA PMID:1322910; IEA; IBA

GO term: inositol 1,4,5-trisphosphate-gated calcium channel activity
Enables the transmembrane transfer of a calcium ion by a channel that opens when inositol 1,4,5-trisphosphate (IP3) has been bound by the channel complex or one of its constituent parts.
Identifier: GO:0005220
Synonyms: inositol 1,4,5-trisphosphate-sensitive calcium-release channel activity; inositol-1,4,5-trisphosphate receptor activity; InsP3 receptor; IP3 receptor activity
Parent terms: is a intracellularly gated calcium channel activity
